prevention of polyspermy
Xenopus tropicalis, Gene Ontology annotations

The negative regulation of fertilization process that takes place as part of egg activation, ensuring that only a single sperm fertilizes the egg.

Identifier: GO:0060468
Synonyms: negative regulation of fertilization involved in egg activation; polyspermy block
Parent terms: is a negative regulation of fertilization; part of egg activation
Aspect: biological process
Evidence codes: IBA biological aspect of ancestor

Genes annotated directly: involved in, IBA (5):
zp2, zp4, LOC100494768, zp4.2, astl
